Set: Cavitation
Species: Homo sapiens
Database: Enrichr library DisGeNET
Set type: genes associated with a disease
Resource: https://www.disgenet.org

Genes (18):
RAB3GAP1, RBL2, RPE, HLA-B, KRT7, TCOF1, KIF1A, SMUG1, CSF2, EDNRB, HLA-DRB1, CDKN2A, RBM45, TP53, LAMC2, PLXNA2, BMP6, TNF
